GO term: regulation of organ growth
Species: Gallus gallus
Database: Gene Ontology annotations
Description: Any process that modulates the frequency, rate or extent of growth of an organ of an organism.
Identifier: GO:0046620
Parent terms: is a regulation of developmental growth; is a regulation of multicellular organismal process
Regulates: regulates organ growth
Child terms with annotated genes: negative regulation of organ growth (7); positive regulation of organ growth (16); regulation of heart growth (17)
Aspect: biological process
Evidence codes: IBA biological aspect of ancestor

Genes annotated directly (2):
- LATS2 (large tumor suppressor kinase 2): involved in, IBA
- LATS1 (large tumor suppressor kinase 1): involved in, IBA

Further genes annotated to more specific terms (23):
- ACACB (acetyl-CoA carboxylase beta)
- BMP10 (bone morphogenetic protein 10)
- BMPR1A (bone morphogenetic protein receptor type 1A)
- ERBB4 (erb-b2 receptor tyrosine kinase 4)
- GLI1 (GLI family zinc finger 1)
- IGF1 (insulin like growth factor 1)
- IGF2 (insulin like growth factor 2)
- NOG (noggin)
- NOTCH1 (notch 1)
- PIM1 (Pim-1 proto-oncogene, serine/threonine kinase)
- PROX1 (prospero homeobox 1)
- RBPJ (recombination signal binding protein for immunoglobulin kappa J region)
- SLC6A4 (solute carrier family 6 member 4)
- SMO (smoothened, frizzled class receptor)
- TBX2 (T-box transcription factor 2)
- TBX20 (T-box 20)
- TBX5 (T-box 5)
- VGLL4 (vestigial like family member 4)
- WWC1 (WW and C2 domain containing 1)
- WWC2 (WW and C2 domain containing 2)
- WWC3 (WWC family member 3)
- YAP1 (Yes associated protein 1)
- ZFPM2 (zinc finger protein, FOG family member 2)
